H3K27me3_Colon Smooth Muscle
Homo sapiens, Harmonizome dataset Roadmap Epigenomics Histone Modification Site Profiles

Set type: histone modification site profile
Association: gene-histone modification site profile associations by modification of histone near gene in cell or tissue
Measurement: histone DNA-binding by ChIP-seq

Genes (426):
ABCC8, ACE, ACSS3, ACTC1, ADCY8, ADGRA1, ADORA2A-AS1, ADRA1A, ADRA2A, ADRB1, AFF2, ALOXE3, AMER3, AMPD3, ANKRD34B, ANPEP, APCDD1L, APOE, ARMH4, ARSI, ATCAY, ATP12A, ATP1B2, ATP2A3, B3GAT2,
B3GNT3, BAIAP2L1, BAIAP3, BCL2L10, BMPR1B, BOLL, BSX, BTG4, C14orf132, C14orf39, C2CD4A, C2CD4B, C2CD4C, C8orf34, CA8, CACHD1, CALCB, CAMSAP3, CAPN13, CARD10, CCDC177, CCDC27, CCDC63, CCKBR, CD34,
CDH1, CDH18, CDH6, CDHR1, CFAP276, CGREF1, CHMP4C, CHRNA3, CHST13, CHST2, CIZ1, CLDN1, CLDN3, CLDN5, CLDN7, CLIC3, CLUL1, CLVS2, CNMD, COBL, COL5A3, COL9A3, CPNE9, CRACDL, CRB3,
CREB3L1, CRLF1, CST11, CTNNA2, CXCL5, CYP1B1, CYP4F22, CYSLTR1, DCC, DGKZ, DIRAS1, DLEU7, DNAAF6, DNAH10, DNAH11, DNAH8, DNAI2, DOC2B, DOC2GP, DOCK3, DOK6, DRC11, DRD3, DRD5, DSG2,
DUSP15, EFCC1, EFEMP1, ELAPOR1, EMILIN2, EMILIN3, ENPP5, ENTHD1, ENTREP2, EPDR1, ERG, ERN2, ERVMER34-1, ESYT3, FAM169A, FAM89A, FBN3, FBXL16, FBXO41, FERD3L, FGFR4, FHL1, FLJ22184, FMNL1, FOXI3,
FRMD4A, FUT9, GABRA2, GCGR, GCKR, GDF10, GFRA3, GIPC2, GJB6, GLB1L3, GLRA1, GNG4, GPR150, GPR63, GPR78, GPRASP2, GRIN3A, GRIN3B, GSC2, H1-5, H2BC10, H3C12, HABP2, HAGHL, HAND1,
HAP1, HCN4, HCRTR1, HECW2, HEPACAM, HEYL, HHIP, HJV, HPCAL4, HPSE, HRG, HRK, HS3ST1, HTR1B, HUNK, IGDCC3, IGFBP1, IKZF3, IL13RA2, ISM2, KANK3, KCNH7, KCNH8, KCNIP4, KCNJ3,
KCNK1, KCNQ1, KCNQ5, KCNS2, KDF1, KHDRBS2, KIF17, KLHL31, KLHL35, KLK10, KLK13, KRTAP10-10, KRTAP3-3, KRTAP5-10, KRTAP9-9, KSR2, L1TD1, L3MBTL1, LAMP3, LCE1C, LDLR, LEP, LGR6, LINC00028, LINC00261,
LINGO3, LMTK1, LOC100130417, LOC100131047, LOC100288814, LOC338963, LOC339166, LOC400620, LOC400958, LOC440461, LOC643802, LOC646999, LOC653486, LRRC10B, LRRC25, LRRC3B, LRRC4C, LY6H, LYPD6B, MAGEB4, MAL2, MATK, MATN2, MATN4, MBTPS2,
MCC, MCF2L2, MCHR1, MEG3, MIR1258, MIR203B, MIR3150A, MIR3150B, MIR34B, MIR3659, MIR411, MIR4277, MIR4323, MIR4488, MIR4787, MIR596, MIR618, MIR708, MLNR, MSC, MSI1, MYBL2, MYCNOS, MYO1F, NANOG,
NEBL, NEFH, NEUROD4, NFATC2, NKAIN2, NKRF, NKX2-2, NLGN3, NLGN4X, NMBR, NMNAT2, NMS, NOL4, NOTO, NOTUM, NPBWR1, NPHS2, NPPB, NPR1, NPY2R, NRAD1, NRG3, NRN1, NRSN1, NRXN3,
NTNG2, NXF3, OCA2, OFD1, OPRM1, OSR1, OVOL1, PABPC5, PAK5, PALM3, PAX9, PCDH1, PCGF2, PENK, PHACTR3, PHLDA2, PHYHIPL, PIANP, PIK3CD, PIK3R5, PLA2G7, PLCE1, PLEK2, PLEKHG6, PLLP,
PLXDC1, PLXNA4, PNMT, PNPLA3, POPDC3, PPARG, PPFIA2, PPM1N, PQBP1, PRKG1, PRSS3, PRSS50, PTGDR, PTGER1, PTGER3, PTGIS, PTHLH, PYY, RAB3B, RADIL, RASL10A, RASSF6, RBM20, RBP1, RDM1,
REM1, RET, RGS16, RIMS1, ROBO2, ROBO3, ROCK1P1, RPRML, SACK1B, SALL4, SAMD14, SCGB1C1, SCNN1B, SCUBE2, SEC14L4, SEMA4A, SEZ6L2, SFRP5, SGCZ, SGPP2, SH2D4A, SH3GL2, SHANK3, SHC3, SHH,
SHISA6, SIX1, SIX4, SLC15A1, SLC17A8, SLC18A2, SLC24A4, SLC2A14, SLC30A3, SLC4A10, SLC5A7, SLC5A8, SLC5A9, SLC6A2, SLC6A7, SLC7A8, SLCO2A1, SLITRK2, SLITRK5, SMIM10, SNAI2, SNX16, SNX31, SOWAHD, SOX17,
SPOCK2, SPRY4, SRRM3, ST8SIA4, STYK1, SUSD5, SVEP1, SYT14, TAF7L, TAGAP, TBX2, TCEAL1, TCEAL8, TCF21, THBS2, THPO, TLL1, TMC7, TMEFF2, TMEM114, TMEM132E, TMEM151A, TMEM171, TMEM196, TMEM200C,
TMEM215, TMEM255A, TMEM98, TMSB4X, TNFSF9, TPM3, TRABD2A, TRIB3, TRIM9, TRPA1, TRPM8, TSPEAR, TTLL7, TTLL9, TUBB2B, USP43, WDR86, WFDC2, WIPF3, WNT4, WNT7A, WSCD1, ZDHHC22, ZMAT1, ZMAT4,
ZNF365
